Primary biliary cirrhosis
Homo sapiens, Harmonizome dataset GWAS Catalog SNP-Phenotype Associations

A liver cirrhosis characterized by chronic and slow progressive destruction of intrahepatic bile ducts. (Human Disease Ontology, DOID_12236)

Link: https://www.ebi.ac.uk/gwas/search?query=Primary biliary cirrhosis
Set type: phenotype
Association: gene-phenotype associations by manual GWAS curation
Measurement: genetic association by data aggregation from genome-wide association and other genetic association studies

Genes (16):
- NAB1 (NGFI-A binding protein 1)
- TNPO3 (transportin 3)
- IL12A-AS1 (IL12A antisense RNA 1)
- TNFSF15 (TNF superfamily member 15)
- SPIB (Spi-B transcription factor)
- CLEC16A (C-type lectin domain containing 16A)
- IL12RB2 (interleukin 12 receptor subunit beta 2)
- RAD51B (RAD51 paralog B)
- TIMMDC1 (translocase of inner mitochondrial membrane domain containing 1)
- RPS6KA4 (ribosomal protein S6 kinase A4)
- IKZF3 (IKAROS family zinc finger 3)
- TNFRSF1A (TNF receptor superfamily member 1A)
- PLCL2 (phospholipase C like 2)
- ELMO1 (engulfment and cell motility 1)
- FBXL20 (F-box and leucine rich repeat protein 20)
- STAT4 (signal transducer and activator of transcription 4)
